# hydroxypyruvate reductase (NADH) activity

Organism: Homo sapiens
Source: Gene Ontology annotations
Aspect: molecular function
Evidence codes: IBA biological aspect of ancestor; IDA direct assay; IEA electronic annotation

Catalysis of the reaction: (R)-glycerate + NAD+ = 3-hydroxypyruvate + NADH + H+.

Genes annotated directly (1):
- GRHPR (glyoxylate and hydroxypyruvate reductase): enables, IDA PMID:10484776; IBA; IEA

Identifier: GO:0008465
Synonyms: glycerate dehydrogenase (NAD+) activity
Parent terms: is a hydroxypyruvate reductase [NAD(P)H] activity
